Set: CTCF_K562_hg19_5 (part 2 of 3)
Species: Homo sapiens
Database: Harmonizome dataset ENCODE Transcription Factor Binding Site Profiles
Set type: transcription factor binding site profile
Association: gene-transcription factor binding site profile associations by binding of transcription factor near transcription start site of gene in cell line
Measurement: transcription factor DNA-binding by ChIP-seq

Genes, continued:
HES3, HES4, HES5, HES6, HEXB, HEXD, HEXIM2, HEYL, HFE, HFM1, HGFAC, HGSNAT, HHATL, HHEX, HIBADH, HIBCH, HIC1, HIF1AN, HIF3A, HIGD1C, HILPDA, HINT1, HINT2, HINT3, HIP1,
HIP1R, HIPK1, HIPK2, HIPK3, HIRA, HIRIP3, HJV, HLCS, HM13, HMCN1, HMG20A, HMGA1, HMGB3P1, HMGCR, HMGCS1, HMGN1, HMGN2, HMGN3, HMGN4, HMGXB3, HMGXB4, HMMR, HMOX2, HMSD, HNF1A-AS1,
HNRNPA3, HNRNPD, HNRNPDL, HNRNPF, HNRNPH1, HNRNPH2, HNRNPH3, HNRNPL, HNRNPLL, HNRNPR, HNRNPU, HNRNPUL1, HNRNPUL2, HNRNPUL2-BSCL2, HOMER1, HOMER3, HOOK2, HOOK3, HOXA10, HOXA10-HOXA9, HOXA9, HOXB2, HOXB5, HOXB6, HOXC10,
HOXC4, HOXC5, HOXC6, HOXD10, HOXD8, HPCA, HPCAL1, HPD, HPDL, HPRT1, HPS6, HPX, HRK, HROB, HS1BP3, HS3ST1, HS3ST2, HS3ST3B1, HSCB, HSD11B1L, HSD17B1, HSD17B10, HSD17B11, HSD17B14, HSD17B4,
HSD17B6, HSD17B7, HSD3B7, HSDL1, HSDL2, HSF2, HSF2BP, HSP90AA1, HSP90AB1, HSPA13, HSPA4L, HSPA5, HSPB1, HSPB7, HSPH1, HTR1A, HTR1E, HTR3B, HTR5A, HTR7, HTR7P1, HTRA2, HTT, HTT-AS, HUNK,
HYAL2, HYAL3, HYCC1, HYCC2, HYKK, HYOU1, HYPK, IARS1, IBA57, ICA1L, ICAM1, ICAM4, ICAM5, ICOSLG, ID2, IDE, IDH1, IDH3G, IDI1, IDS, IDUA, IER2, IER3, IER5, IER5L,
IFFO1, IFFO2, IFI27L2, IFI35, IFI6, IFIH1, IFITM1, IFITM3, IFITM5, IFNAR2, IFNG, IFNGR2, IFT172, IFT22, IFT25, IFT38, IFT46, IGBP1, IGF1, IGF1R, IGF2, IGF2BP1, IGF2BP2, IGF2BP3, IGF2R,
IGFBP3, IGFBP4, IGFBP5, IGFBP6, IGFLR1, IGHMBP2, IGSF11, IGSF22, IGSF9, IKBIP, IKBKB, IKBKE, IKZF2, IKZF3, IL10RB, IL12A, IL12B, IL13RA2, IL17B, IL17D, IL17RA, IL17RC, IL17REL, IL19, IL1RAP,
IL1RAPL2, IL20, IL27, IL27RA, IL36B, IL36R, IL36RN, IL6, IL6R, IL6ST, ILDR2, ILF2, ILF3, ILK, ILRUN, IMMP2L, IMMT, IMP3, IMP4, IMPA2, IMPDH2, INAFM1, INAVA, INCA1, INCENP,
INE1, ING1, ING2, ING3, ING5, INHBE, INIP, INKA1, INKA2, INO80, INO80C, INO80D, INO80E, INPP4B, INPP5A, INPP5B, INPP5D, INPP5E, INPP5F, INPP5K, INPPL1, INS, INS-IGF2, INSIG1, INSIG2,
INSL6, INSM2, INSRR, INSYN2B, INTS1, INTS10, INTS14, INTS15, INTS3, INTS4, INTS7, INTS8, IPO13, IPO7, IPO8, IPO9, IQCB1, IQCC, IQCE, IQCN, IQGAP2, IRAG1, IRAG1-AS1, IRAK1BP1, IRAK2,
IRAK4, IREB2, IRF1, IRF2, IRF2BP1, IRF2BP2, IRF2BPL, IRF3, IRF9, IRGM, IRGQ, IRS1, IRX5, IRX6, ISCA2, ISCU, ISG20, ISG20L2, ISL2, ISLR2, ISOC1, ISOC2, IST1, ISY1, ISY1-RAB43,
ISYNA1, ITFG2, ITGA1, ITGA10, ITGA3, ITGA4, ITGA6, ITGA8, ITGA9, ITGB1BP1, ITGB2, ITGB3, ITGB8, ITLN1, ITLN2, ITM2B, ITM2C, ITPK1, ITPKA, ITPKC, ITPR2, ITPRID2, ITPRIPL2, IVNS1ABP, IWS1,
IZUMO4, JADE1, JADE2, JADE3, JAG1, JAG2, JAGN1, JAK1, JAK2, JAM2, JAML, JARID2, JDP2, JKAMP, JMJD1C, JMJD6, JMJD8, JMY, JOSD1, JPH1, JPT2, JRK, JUN, JUNB, JUND,
JUP, KANK1, KANK2, KANSL2, KAT2B, KAT5, KAT6B, KAT8, KATNA1, KATNB1, KATNBL1, KAZALD1, KBTBD2, KBTBD3, KCNA1, KCNA2, KCNA4, KCNA7, KCNAB2, KCNB1, KCNC3, KCND1, KCND2, KCNE1, KCNG3,
KCNH1, KCNH3, KCNH4, KCNH8, KCNJ11, KCNJ18, KCNJ2, KCNJ5-AS1, KCNJ6, KCNJ8, KCNK12, KCNK13, KCNK15, KCNK5, KCNN3, KCNN4, KCNQ1DN, KCNQ1OT1, KCNQ3, KCNQ5, KCNT1, KCNV1, KCTD10, KCTD11, KCTD12,
KCTD15, KCTD18, KCTD19, KCTD20, KCTD6, KCTD8, KDELR1, KDELR3, KDF1, KDM1A, KDM1B, KDM2A, KDM2B, KDM3B, KDM4A, KDM5A, KDM5C, KDM6B, KDM7A, KEAP1, KEL, KGD4, KHDC1, KHDRBS1, KHK,
KHSRP, KIAA0040, KIAA0232, KIAA0513, KIAA1143, KIAA1191, KIAA1217, KIAA1328, KIAA1549, KIAA1549L, KIAA1671, KIAA1958, KIF12, KIF13A, KIF14, KIF15, KIF1B, KIF1C, KIF20A, KIF20B, KIF21A, KIF22, KIF25, KIF26A, KIF26B,
KIF27, KIF2A, KIF3A, KIF5A, KIF5B, KIF6, KIF9, KIFAP3, KIFBP, KIFC2, KIFC3, KIRREL1, KIRREL3-AS3, KISS1R, KIT, KITLG, KIZ, KL, KLC2, KLC3, KLF1, KLF10, KLF14, KLF16, KLF5,
KLF6, KLF7, KLHDC10, KLHDC2, KLHDC8B, KLHDC9, KLHL12, KLHL15, KLHL18, KLHL2, KLHL20, KLHL21, KLHL22, KLHL24, KLHL27, KLHL30, KLHL42, KLHL5, KLHL7, KLHL8, KLK10, KLK12, KLK8, KLLN, KLRC4,
KLRC4-KLRK1, KMO, KMT2D, KMT2E, KMT5A, KMT5B, KMT5C, KNL1, KPNA6, KPTN, KRABD5, KREMEN2, KRI1, KRIT1, KRT20, KRT73, KRT82, KRT8P41, KRTAP10-10, KRTAP10-4, KRTAP5-10, KRTAP5-5, KRTAP7-1, KRTCAP2, KYAT3,
L2HGDH, L3HYPDH, L3MBTL1, LACTB, LACTB2, LAMA5, LAMB2, LAMC1, LAMC3, LAMTOR1, LAMTOR2, LAMTOR5, LANCL2, LANCL3, LAP3, LAPTM4A, LAPTM4B, LAPTM5, LARGE2, LARP1B, LARP7, LASP1, LBH, LBR, LBX2,
LCA5L, LCAT, LCE1F, LCE3A, LCLAT1, LCN10, LCN15, LCN2, LCN8, LCOR, LCORL, LCTL, LDAF1, LDB1, LDHC, LDLR, LDLRAP1, LENG1, LENG9, LEO1, LEPR, LEPROT, LETM1, LETM2, LETMD1,
LGALS8-AS1, LGI1, LGI2, LGI3, LGI4, LGR6, LHB, LHCGR, LHFPL5, LHFPL7, LHPP, LIAS, LIAT1, LIG1, LIG3, LILRB3, LIMA1, LIMCH1, LIMD1, LIMK2, LIMS1, LIN28B, LIN52, LIN54, LIN7B,
LIN7C, LIN9, LINC00029, LINC00160, LINC00173, LINC00207, LINC00226, LINC00229, LINC00235, LINC00240, LINC00254, LINC00273, LINC00323, LINC00324, LINC00339, LINC00421, LINC00460, LINC00466, LINC00475, LINC00482, LINC00486, LINC00487, LINC00494, LINC00518, LINC00526,
LINC00574, LINC01011, LINC01465, LINC01551, LINC01588, LINC01600, LINC01621, LINC01816, LINC01963, LINC02210, LINC02389, LINC02716, LINC02870, LINC02875, LINC02908, LINC03040, LINGO1, LIPC, LIPT1, LIX1, LKAAEAR1, LLGL2, LMBR1, LMBR1L, LMBRD1,
LMNB1, LMNB2, LMNTD2, LMO1, LMOD1, LMOD3, LMTK2, LNPEP, LNX2, LOC100128076, LOC100128164, LOC100128239, LOC100128531, LOC100128993, LOC100129027, LOC100129520, LOC100130093, LOC100130238, LOC100130417, LOC100130691, LOC100130700, LOC100130950, LOC100130987, LOC100131655, LOC100132111,
LOC100132352, LOC100132356, LOC100132891, LOC100133286, LOC100133920, LOC100190940, LOC100192426, LOC100268168, LOC100287042, LOC100287944, LOC100288069, LOC100288123, LOC100288181, LOC100288814, LOC100289361, LOC100289561, LOC100379224, LOC100499194, LOC100499484, LOC100505478, LOC100505549, LOC100505622, LOC100505658, LOC100505666, LOC100505795,
LOC100505918, LOC100505978, LOC100506368, LOC100506474, LOC100506688, LOC100506746, LOC100506804, LOC100507140, LOC100507194, LOC100507250, LOC100507373, LOC100507501, LOC100507557, LOC100507577, LOC100507600, LOC100630918, LOC100630923, LOC100652770, LOC113230, LOC145783, LOC148413, LOC150776, LOC150935, LOC153684, LOC154449,
LOC154761, LOC200772, LOC256880, LOC283194, LOC283335, LOC283731, LOC284009, LOC284080, LOC284294, LOC284395, LOC284632, LOC284837, LOC284865, LOC284950, LOC285074, LOC285626, LOC285740, LOC285847, LOC286059, LOC286190, LOC344967, LOC374443, LOC388553, LOC389247, LOC389765,
LOC391322, LOC401463, LOC439994, LOC440028, LOC440117, LOC440600, LOC440700, LOC441242, LOC63930, LOC642236, LOC642852, LOC643542, LOC644656, LOC644838, LOC644961, LOC645513, LOC646938, LOC648691, LOC652276, LOC653486, LOC727710, LOC727896, LOC728084, LOC728613, LOC728743,
LOC728752, LOC729609, LOC729737, LOC729966, LOC730101, LOC730102, LOC730668, LOC81691, LOC90784, LOC91450, LOC93622, LOH12CR2, LONP1, LONRF2, LOX, LOXHD1, LOXL1, LOXL3, LPA, LPAR1, LPAR2, LPCAT1, LPCAT3, LPCAT4, LPGAT1,
LPIN1, LPIN3, LPXN, LRATD1, LRCH1, LRCH4, LRFN2, LRIF1, LRIG1, LRIG2, LRP1, LRP10, LRP11, LRP4, LRRC10B, LRRC14, LRRC15, LRRC20, LRRC34, LRRC36, LRRC37A3, LRRC38, LRRC3C, LRRC41, LRRC42,
LRRC45, LRRC46, LRRC4C, LRRC58, LRRC59, LRRC61, LRRC71, LRRC8B, LRRC8C, LRRC8C-DT, LRRC8D, LRRFIP2, LRRK1, LRRN3, LRRN4CL, LRRTM3, LRWD1, LSG1, LSM11, LSM14A, LSM14B, LSM4, LSM6, LSMEM1, LSR,
LSS, LTAP1, LTB4R2, LTBP1, LTBP2, LTBP4, LTN1, LTO1, LUC7L2, LURAP1L, LXN, LY6K, LYL1, LYN, LYPD6, LYPLAL1, LYRM2, LYRM7, LYRM9, LYSET, LYSMD1, LYSMD3, LYST, LZIC, LZTR1,
LZTS2, M6PR, MACC1, MACF1, MACROD1, MACROH2A2, MAD2L1, MAD2L1BP, MADCAM1, MADD, MAF, MAFA, MAFB, MAFF, MAFG, MAFG-AS1, MAGEA8, MAGEB2, MAGED1, MAGEH1, MAGEL2, MAGI3, MAGIX, MALL, MAML2,
MAN1A1, MAN1C1, MAN2A1, MAN2A2, MAN2B2, MAN2C1, MANEAL, MANSC1, MAP1A, MAP1LC3B, MAP1LC3C, MAP2, MAP2K1, MAP2K2, MAP2K7, MAP3K1, MAP3K10, MAP3K12, MAP3K13, MAP3K14, MAP3K15, MAP3K20, MAP3K3, MAP3K4, MAP3K5,
MAP3K6, MAP3K8, MAP4, MAP4K2, MAP4K4, MAP4K5, MAP7, MAPK1, MAPK11, MAPK14, MAPK1IP1L, MAPK8IP1, MAPK8IP3, MAPK9, MAPKAPK3, MAPKBP1, MAPRE1, MAPT, MARCHF2, MARCHF3, MARCHF5, MARCHF7, MARCHF8, MARCHF9, MARCKS,
MARCKSL1, MARF1, MARK2, MARK2P9, MARK3, MARK4, MARS1, MARVELD1, MAST1, MASTL, MAT1A, MAT2A, MAT2B, MATCAP1, MATCAP2, MATN1, MATN2, MATN4, MATR3, MAU2, MAVS, MAZ, MB, MBD1, MBD3,
MBD5, MBD6, MBLAC2, MBOAT1, MBOAT7, MBTPS1, MBTPS2, MC1R, MC3R, MC5R, MCCC1, MCEMP1, MCFD2, MCIDAS, MCM10, MCM3, MCM3AP, MCM3AP-AS1, MCM5, MCM6, MCTP1, MCUR1, MDC1, MDH2, MDM2,
MDN1, MDP1, MEAF6, MEAK7, MECOM, MECR, MED11, MED13, MED13L, MED14, MED17, MED18, MED20, MED22, MED23, MED25, MED28, MED29, MED4, MEF2B, MEF2D, MEG3, MEGF10, MEGF11, MEGF8,
MEGF9, MEIS2, MELTF, MELTF-AS1, MEMO1, MEN1, MEPCE, MEPE, MERTK, MESD, MESP1, MESP2, MEST, MESTIT1, MET, METAP1, METAP1D, METRN, METTL16, METTL17, METTL21A, METTL23, METTL25, METTL25B, METTL26,
METTL2A, METTL2B, METTL5, METTL6, METTL8, METTL9, MEX3B, MEX3C, MFF, MFGE8, MFSD1, MFSD11, MFSD12, MFSD2B, MFSD6, MFSD6L, MFSD8, MGA, MGAT2, MGAT4A, MGAT5B, MGC12916, MGC16275, MGC72080, MGME1,
MGRN1, MIB1, MICAL1, MICAL2, MICAL3, MICALL1, MICALL2, MICOS13, MICU2, MID1IP1, MIDEAS, MIDN, MIEF1, MIEN1, MIER1, MIF, MIF4GD, MIGA2, MINAR1, MINDY1, MINDY2, MINDY4, MINPP1, MIOX, MIPEP,
MIPOL1, MIR1-1, MIR1-1HG, MIR100HG, MIR101-1, MIR101-2, MIR1181, MIR1205, MIR1224, MIR1226, MIR1228, MIR1237, MIR1238, MIR124-3, MIR1250, MIR126, MIR1260B, MIR1281, MIR1282, MIR1287, MIR129-1, MIR1293, MIR1306, MIR130A, MIR130B,
MIR1322, MIR1323, MIR1324, MIR135B, MIR138-1, MIR141, MIR142, MIR143, MIR144, MIR145, MIR1469, MIR148A, MIR148B, MIR150, MIR152, MIR153-1, MIR1538, MIR17, MIR17HG, MIR181C, MIR184, MIR18A, MIR1908, MIR191, MIR1915,
MIR1915HG, MIR193A, MIR197, MIR19A, MIR200C, MIR202, MIR20A, MIR21, MIR210, MIR22, MIR223, MIR22HG, MIR24-1, MIR25, MIR26A1, MIR2861, MIR29A, MIR301B, MIR3074, MIR3124, MIR3128, MIR3130-1, MIR3130-2, MIR3131, MIR3155A,
MIR3155B, MIR3158-1, MIR3158-2, MIR3167, MIR3185, MIR3188, MIR3189, MIR3190, MIR3191, MIR3197, MIR3198-2, MIR320B1, MIR330, MIR33B, MIR3529, MIR3609, MIR3613, MIR3614, MIR3615, MIR3618, MIR3648-1, MIR3651, MIR3654, MIR3659, MIR365A,
MIR3661, MIR3663, MIR3678, MIR3680-1, MIR3684, MIR3687-1, MIR3692, MIR375, MIR378D2, MIR3907, MIR3908, MIR3913-1, MIR3913-2, MIR3917, MIR3925, MIR3935, MIR3936HG, MIR3939, MIR3940, MIR3960, MIR425, MIR4253, MIR4254, MIR4256, MIR4262,
MIR4273, MIR4274, MIR4291, MIR4294, MIR4304, MIR4319, MIR4322, MIR4323, MIR4324, MIR4434, MIR4436A, MIR4443, MIR4466, MIR4469, MIR4472-2, MIR4479, MIR4488, MIR449A, MIR449B, MIR449C, MIR4500HG, MIR4505, MIR4513, MIR4514, MIR4515,
MIR4519, MIR451A, MIR451B, MIR4521, MIR4522, MIR4530, MIR4531, MIR4536-1, MIR4540, MIR4633, MIR4638, MIR4645, MIR4647, MIR4648, MIR4649, MIR4651, MIR4652, MIR4655, MIR4658, MIR4664, MIR4666A, MIR4672, MIR4674, MIR4678, MIR4683,
MIR4686, MIR4687, MIR4690, MIR4695, MIR4697, MIR4709, MIR4712, MIR4724, MIR4732, MIR4736, MIR4738, MIR4739, MIR4740, MIR4743, MIR4750, MIR4754, MIR4757, MIR4761, MIR4763, MIR4765, MIR4767, MIR4777, MIR4779, MIR4780, MIR4781,
MIR4782, MIR4784, MIR4787, MIR4801, MIR484, MIR499A, MIR499B, MIR521-1, MIR548A2, MIR548Q, MIR548W, MIR549A, MIR567, MIR578, MIR589, MIR596, MIR601, MIR602, MIR611, MIR614, MIR615, MIR630, MIR632, MIR636, MIR638,
MIR639, MIR645, MIR646HG, MIR663A, MIR663B, MIR670, MIR671, MIR675, MIR7-2, MIR708, MIR759, MIR760, MIR762, MIR769, MIR770, MIR9-1, MIR9-2HG, MIR92B, MIR93, MIR933, MIR937, MIR942, MIRLET7A3, MIRLET7B, MIRLET7I,
MIS18A, MIS18BP1, MISO1, MITD1, MIX23, MKNK1, MKNK2, MKS1, MLEC, MLF2, MLH1, MLKL, MLLT1, MLLT10, MLLT10P1, MLLT11, MLNR, MLST8, MLX, MMAA, MMACHC, MME, MMGT1, MMP10, MMP11,
MMP15, MMP17, MMS19, MND1, MNS1, MNT, MOAP1, MOB1A, MOB1B, MOB3A, MOB3B, MOBP, MOCOS, MOGS, MON1A, MON1B, MORC1, MORC2, MORC2-AS1, MORC3, MORC4, MORF4L1, MORF4L2, MORN3, MORN4,
MORN5, MOSMO, MOSPD3, MOV10, MPC1, MPC2, MPG, MPLKIP, MPND, MPP2, MPST, MPV17, MPV17L2, MPZL1, MRAP2, MRAS, MREG, MRGPRE, MRGPRG, MRGPRG-AS1, MRGPRX4, MRM1, MRM3, MROH8, MRPL1,
MRPL10, MRPL11, MRPL12, MRPL14, MRPL16, MRPL17, MRPL20, MRPL21, MRPL22, MRPL23, MRPL30, MRPL34, MRPL36, MRPL38, MRPL39, MRPL4, MRPL40, MRPL41, MRPL42, MRPL46, MRPL51, MRPL53, MRPL54, MRPL55, MRPL58,
MRPL9, MRPS11, MRPS12, MRPS16, MRPS18C, MRPS2, MRPS27, MRPS28, MRPS30, MRPS31, MRPS33, MRPS34, MRPS5, MRPS6, MRPS7, MRRF, MRTO4, MS4A10, MS4A15, MS4A6E, MS4A8, MSANTD3, MSC, MSH3, MSH6,
MSI1, MSL1, MSL3, MSN, MSRB1, MSRB2, MST1, MST1P2, MSTO2P, MT1DP, MT1F, MT1IP, MT1X, MTCH2, MTDH, MTERF1, MTERF2, MTF1, MTF2, MTFMT, MTFP1, MTFR1, MTFR1L, MTG1, MTHFD1L,
MTHFD2, MTHFS, MTIF2, MTIF3, MTMR3, MTMR4, MTMR6, MTMR9, MTMR9LP, MTNAP1, MTNR1A, MTOR, MTRES1, MTRF1L, MTRFR, MTTP, MTX1, MTX2, MUC1, MUC5B, MUCL1, MUCL3, MUM1, MUS81, MVB12A,
MVD, MVP, MX2, MXD1, MXD3, MXI1, MYB, MYBL1, MYBPC2, MYC, MYCBP2, MYCL, MYCN, MYCNOS, MYD88, MYEOV, MYH10, MYH11, MYH14, MYH16, MYH7B, MYL12A, MYL12B, MYL6, MYL6B,
MYL9, MYLIP, MYLK4, MYNN, MYO15B, MYO18A, MYO18B, MYO19, MYO1D, MYO1F, MYO1G, MYO1H, MYO3A, MYO5A, MYO5B, MYO7A, MYO9A, MYOCD, MYOF, MYOG, MYOM3, MYORG, MYRF, MYSM1, MZF1,
MZT2A, MZT2B, N4BP1, N4BP2, N4BP2L2, N4BP3, NAA15, NAA20, NAA38, NAA40, NAA50, NAA80, NAB2, NABP2, NADK, NADK2, NAE1, NAGA, NAGK, NAIF1, NALF1, NALF2, NANOS1, NANOS2, NAP1L1,
NAPA, NAPB, NASP, NAT10, NBEA, NBN, NBPF10, NBPF7P, NBR1, NBR2, NCALD, NCAM2, NCAPD2, NCAPD3, NCAPG2, NCBP1, NCBP2, NCBP3, NCCRP1, NCEH1, NCK1, NCKAP1, NCKAP1L, NCKIPSD, NCOA2,
NCOA3, NCOA4, NCOA5, NCOA6, NCOA7, NCOR1, NCOR2, NCR2, NCR3LG1, NDC1, NDE1, NDRG1, NDRG3, NDST2, NDST3, NDUFA10, NDUFA13, NDUFA6, NDUFA7, NDUFA8, NDUFAB1, NDUFAF3, NDUFAF4, NDUFAF6, NDUFAF7,
NDUFB10, NDUFB11, NDUFB2, NDUFB3, NDUFB6, NDUFB7, NDUFB9, NDUFC1, NDUFC2, NDUFC2-KCTD14, NDUFS6, NDUFS7, NDUFV1, NDUFV2, NDUFV3, NEAT1, NECAB2, NECAP2, NECTIN1, NECTIN2, NEDD4, NEDD4L, NEFH, NEIL2, NEK1,
NEK2, NEK5, NEK7, NEK8, NEK9, NELFA, NEMF, NENF, NEO1, NES, NETO2, NEU1, NEURL2, NEURL3, NEUROG2, NEXN, NFASC, NFAT5, NFATC1, NFATC2, NFATC3, NFATC4, NFE2, NFE2L2, NFE2L3,
NFIB, NFIC, NFIL3, NFIX, NFKB2, NFKBIA, NFKBIE, NFKBIL1, NFS1, NFU1, NFX1, NFXL1, NFYA, NGDN, NGFR, NGLY1, NHEJ1, NHERF1, NHERF2, NHLRC1, NHLRC2, NHLRC4, NHS, NHSL1-AS1, NHSL2,
NHSL3, NIBAN2, NICOL1, NIFK, NIP7, NIPA2, NIPAL1, NIPAL3, NIPBL, NIPSNAP2, NIPSNAP3B, NIT1, NKAIN2, NKD1, NKD2, NKIRAS1, NKIRAS2, NKRF, NKTR, NKX2-1, NKX3-1, NLE1, NLRP8, NLRX1, NME1,
NME1-NME2, NME2, NME3, NME4, NME9, NMI, NMNAT1, NMNAT3, NMRAL1, NMRAL2P, NMT2, NMU, NMUR1, NNT, NOA1, NOAZFP, NOB1, NOC3L, NOC4L, NOCT, NOG, NOL11, NOL12, NOL3, NOL4L,
NOL7, NOL9, NOM1, NONO, NOP10, NOP14, NOP14-AS1, NOP53, NOPCHAP1, NOTCH1, NOTUM, NOXA1, NOXO1, NPAP1, NPAT, NPBWR1, NPC1, NPC2, NPDC1, NPFF, NPFFR2, NPHP3, NPHP3-ACAD11, NPHP3-AS1, NPHP4,
NPHS1, NPLOC4, NPM3, NPPA, NPPA-AS1, NPPB, NPPC, NPR1, NPR2, NPR3, NPRL2, NPRL3, NPTX1, NPTXR, NPY1R, NPY4R, NQO2, NR0B1, NR1D2, NR1H3, NR2C1, NR2F1, NR2F2, NR4A1, NR4A2,
NR4A3, NR6A1, NRARP, NRAS, NRBF2, NRBP1, NRDC, NRF1, NRG2, NRGN, NRM, NRN1L, NRTN, NRXN2, NSA2, NSFL1C, NSG1, NSG2, NSMAF, NSMCE1, NSMCE4A, NSUN2, NSUN4, NT5C, NT5C1A,
NT5DC1, NT5DC2, NT5DC3, NTAN1, NTAQ1, NTHL1, NTMT1, NTRK1, NTRK2, NTRK3, NTS, NTSR1, NUAK2, NUBP2, NUCB1, NUCKS1, NUDCD2, NUDCD3, NUDT15, NUDT16L1, NUDT17, NUDT18, NUDT19, NUDT22, NUDT3,
NUDT5, NUDT7, NUDT8, NUMB, NUP107, NUP153, NUP160, NUP205, NUP210, NUP210P1, NUP214, NUP37, NUP43, NUP85, NUS1, NUSAP1, NWD1, NWD2, NXF1, NXN, NXPH1, NXPH3, NXPH4, NXT1, NYAP1,
OAF, OARD1, OAS2, OAT, OAZ1, OAZ3, OC90, OCA2, OCIAD2, OCRL, OCSTAMP, ODAD1, ODAD3, ODAD4, ODAPH, ODC1, ODF2L, ODR4, OGFOD3, OGFR, OGG1, OIP5, OLFML2A, OLFML2B, OLFML3,
OLIG2, OMA1, OMP, ONECUT1, OPA1, OPN3, OPN5, OPTN, OR11G2, OR11H6, OR13H1, OR1E1, OR1E2, OR2A14, OR2A25, OR2AE1, OR2AG1, OR2C1, OR2C3, OR2D2, OR2L13, OR2S2, OR3A4P, OR4D1, OR4K2,
OR4N2, OR4N5, OR4S1, OR51B5, OR51I2, OR51M1, OR51S1, OR7E91P, OR7G1, ORAI1, ORAI3, ORC1, ORC2, ORC4, ORC6, OS9, OSBPL3, OSBPL6, OSBPL7, OSBPL8, OSCP1, OSGEPL1, OSGIN1, OSTCP1, OTOP2,
OTOR, OTUD3, OTUD4, OTUD6B, OTUD7B, OTULIN, OTX1, OVCA2, OXCT1, OXLD1, OXR1, OXSM, OXT, OXTR, P2RX4, P2RY1, P2RY11, P2RY13, P3H1, P3H3, P3H4, P4HA1, P4HA2, P4HA3, P4HTM,
PABIR1, PABPC1, PABPC1L, PABPC4, PACC1, PACS1, PACSIN3, PADI6, PAF1, PAFAH1B2, PAFAH2, PAGE1, PAGE4, PAGR1, PAH, PAICS, PAIP1, PAIP2, PAK1, PAK6, PAK6-AS1, PALD1, PALM, PALM3, PAN2,
PANK1, PANK2, PANK4, PAPOLA, PAPPA, PAQR4, PAQR8, PARD6G, PARK7, PARL, PARM1, PARP1, PARP14, PARP16, PARP3, PARP6, PARPBP, PARS2, PATL1, PATZ1, PAX2, PAX5, PAX6, PAX6-AS1, PAX9,
PAXBP1, PAXIP1, PBLD, PBXIP1, PCBD2, PCBP1, PCBP1-AS1, PCBP2, PCBP3, PCCB, PCDH1, PCDH12, PCDH8, PCDHA1, PCDHA10, PCDHA11, PCDHA13, PCDHA2, PCDHA3, PCDHA4, PCDHA5, PCDHA6, PCDHA7, PCDHA8, PCDHAC1,
PCDHB10, PCDHB11, PCDHB12, PCDHB13, PCDHB14, PCDHB15, PCDHB16, PCDHB17P, PCDHB18P, PCDHB2, PCDHB3, PCDHB4, PCDHB5, PCDHB6, PCDHB7, PCDHB8, PCDHB9, PCDHGA1, PCDHGA10, PCDHGA11, PCDHGA12, PCDHGA2, PCDHGA3, PCDHGA4, PCDHGA6,
PCDHGA7, PCDHGA8, PCDHGA9, PCDHGB1, PCDHGB2, PCDHGB3, PCDHGB4, PCDHGB5, PCDHGB6, PCDHGB7, PCDHGB8P, PCED1B, PCGF1, PCGF2, PCGF5, PCIF1, PCM1, PCMTD2, PCNA, PCNP, PCNT, PCNX1, PCOLCE2, PCOTH, PCP4,
PCSK1N, PCSK7, PCTP, PCYT2, PDAP1, PDCD1, PDCD10, PDCD11, PDCD2, PDCD6, PDCD6IP, PDCL3, PDE11A, PDE3B, PDE4A, PDE4DIP, PDE5A, PDE6B, PDE7A, PDE7B, PDE8A, PDE9A, PDF, PDGFA, PDGFB,
PDGFRA, PDGFRB, PDGFRL, PDIA4, PDIK1L, PDK2, PDLIM1, PDLIM5, PDLIM7, PDP1, PDRG1, PDS5A, PDS5B, PDSS2, PDXDC1, PDXDC2P-NPIPB14P, PDXK, PDZD7, PDZD9, PEAK1, PEAR1, PEBP1, PEBP4, PEDS1, PEDS1-UBE2V1,
PEG10, PELI1, PELI2, PELI3, PELO, PEMT, PENK, PER1, PER2, PER3, PERM1, PERP, PES1, PEX1, PEX10, PEX12, PEX19, PEX26, PEX5, PEX7, PFDN2, PFDN4, PFKFB2, PFKFB4, PFKL,
PFKM, PFKP, PGAM1, PGAP4, PGBD1, PGBD2, PGCKA1, PGD, PGLS, PGLYRP1, PGLYRP2, PGM2, PGM2L1, PGPEP1, PGR, PGRMC2, PHACTR4, PHAX, PHC1, PHC3, PHETA2, PHF1, PHF11, PHF12, PHF19,
PHF23, PHF7, PHGDH, PHKA2, PHKG1, PHLDA1, PHLDA2, PHLDB1, PHLDB3, PHLPP1, PHOSPHO2, PHOSPHO2-KLHL23, PHTF2, PHYHIP, PHYKPL, PI3, PI4K2B, PI4KA, PIAS4, PICK1, PICSAR, PIERCE1, PIEZO1, PIGC, PIGF,
PIGH, PIGL, PIGN, PIGO, PIGP, PIGU, PIGV, PIGW, PIGZ, PIH1D1, PIK3AP1, PIK3CA, PIK3IP1, PIK3R1, PIK3R2, PIK3R3, PILRA, PIM1, PIM2, PIN1, PINK1, PINX1, PIP4K2B, PIP4P2, PIP5K1B,
PIP5K1C, PIPOX, PIR, PISD, PITPNA, PITPNC1, PITPNM1, PIWIL3, PJA2, PJVK, PKD2L2, PKHD1, PKIG, PKN1, PKN2, PKN3, PKNOX1, PKNOX2, PKP2, PKP3, PKP4, PLA2G4D, PLA2G6, PLAG1, PLAGL1,
PLAGL2, PLAU, PLAUR, PLBD2, PLCB1, PLCB2, PLCB3, PLCD1, PLCD3, PLCG1, PLCL1, PLCL2, PLEC, PLEKHA2, PLEKHA3, PLEKHA5, PLEKHA6, PLEKHA7, PLEKHA8P1, PLEKHB2, PLEKHF1, PLEKHG1, PLEKHG2, PLEKHG4, PLEKHH2,
PLEKHH3, PLEKHJ1, PLEKHM2, PLEKHO2, PLIN3, PLIN5, PLK1, PLK2, PLK3, PLOD1, PLOD2, PLOD3, PLPP6, PLPPR2, PLRG1, PLSCR3, PLVAP, PLXDC1, PLXNA2, PLXNB3, PML, PMM2, PMPCB, PMS2, PMS2P3,
PMS2P4, PMVK, PNISR, PNKD, PNKP, PNMA8A, PNMT, PNOC, PNPLA2, PNPLA3, PNPLA4, PNPLA6, PNPLA7, PNPO, PNRC1, PNRC2, POC1B, POC1B-GALNT4, PODNL1, POFUT1, POFUT3, POFUT4, POGK, POGLUT1, POGLUT2,
POLA1, POLA2, POLD4, POLDIP3, POLE3, POLE4, POLG2, POLH, POLI, POLM, POLQ, POLR1D, POLR1F, POLR1G, POLR1H, POLR2A, POLR2B, POLR2C, POLR2D, POLR2G, POLR2H, POLR2I, POLR2J, POLR2J2, POLR2J3,
POLR2J4, POLR2L, POLR3A, POLR3B, POLR3E, POLR3G, POLR3H, POLR3K, POLRMT, POM121, POM121L2, POMK, POMT1, POMT2, PON3, POP1, POP7, POPDC1, POR, POU2F1, POU2F2, POU2F3, POU4F1, POU5F2, POU6F1,
PPA1, PPA2, PPARD, PPARGC1B, PPAT, PPBPP2, PPDPF, PPFIA1, PPFIA3, PPFIBP1, PPFIBP2, PPIA, PPIB, PPIF, PPIH, PPIL1, PPIL4, PPIL6, PPL, PPM1D, PPM1F, PPM1G, PPM1H, PPM1J, PPM1N,
PPME1, PPOX, PPP1CA, PPP1CB, PPP1R12C, PPP1R14A, PPP1R14B, PPP1R14C, PPP1R15A, PPP1R16B, PPP1R21, PPP1R26, PPP1R37, PPP1R3B, PPP1R3D, PPP1R3E, PPP1R42, PPP1R9B, PPP2CA, PPP2CB, PPP2R2A, PPP2R5A, PPP2R5D, PPP2R5E, PPP3CB,
PPP3R1, PPP3R2, PPP4C, PPP4R2, PPP4R3B, PPP5C, PPP6C, PPP6R2, PPRC1, PPY, PPY2P, PRAC2, PRADC1, PRAF2, PRAME, PRC1, PRCD, PRCP, PRDM1, PRDM4, PRDX1, PRDX2, PRDX3, PRDX5, PREB,
PRECSIT, PRELID1, PREP, PRICKLE1, PRICKLE3, PRICKLE4, PRIM1, PRIM2, PRIMPOL, PRKAA1, PRKAB1, PRKAB2, PRKACB, PRKAG1, PRKAR1A, PRKAR2B, PRKCA, PRKCB, PRKCD, PRKCE, PRKCG, PRKCH, PRKCI, PRKCQ, PRKCSH,
PRKCZ, PRKD2, PRKRA, PRLHR, PRLR, PRMT1, PRMT2, PRMT2IP, PRMT3, PRMT5, PRMT6, PRMT7, PRND, PRNT, PROCA1, PROKR1, PROS1, PRP4K, PRPF18, PRPF38A, PRPF38B, PRPF4, PRPF40A, PRPF40B, PRPF6,
PRPH, PRPS1, PRPSAP1, PRR12, PRR14, PRR14L, PRR16, PRR23B, PRR23C, PRR29, PRR5, PRR7, PRRC2C, PRRT1, PRSS12, PRSS21, PRSS22, PRSS27, PRSS30P, PRSS33, PRSS35, PRSS36, PRSS38, PRSS41, PRSS48
